Organism: Sus scrofa
Source: Gene Ontology annotations
Aspect: biological process
Evidence codes: IEA electronic annotation

Genes annotated directly (1):
- PTGER4 (prostaglandin E receptor 4): involved in, IEA

GO term: negative regulation of eosinophil extravasation
Any process that stops, prevents or reduces the frequency, rate or extent of eosinophil extravasation.
Identifier: GO:2000420
Parent terms: is a negative regulation of cellular extravasation; is a negative regulation of eosinophil migration; is a regulation of eosinophil extravasation
Regulates: negatively regulates eosinophil extravasation
